Organism: Canis lupus familiaris
Source: Gene Ontology annotations
Aspect: molecular function
Evidence codes: IEA electronic annotation

Genes annotated directly (3):
- COX15 (cytochrome c oxidase assembly homolog COX15): enables, IEA
- CYB5R4 (cytochrome b5 reductase 4): enables, IEA
- NDOR1 (NADPH dependent diflavin oxidoreductase 1): enables, IEA

Further genes annotated to more specific terms (6):
MTRR, CYB5R3, CYB5R2, CYB5R1, CYB5R5, POR

GO term: oxidoreductase activity, acting on NAD(P)H, heme protein as acceptor
Catalysis of an oxidation-reduction (redox) reaction in which NADH or NADPH acts as a hydrogen or electron donor and reduces a heme protein.
Identifier: GO:0016653
Synonyms: oxidoreductase activity, acting on NADH or NADPH, haem protein as acceptor
Parent terms: is a oxidoreductase activity, acting on NAD(P)H
Child terms with annotated genes: NADPH-hemoprotein reductase activity (3); cytochrome-b5 reductase activity, acting on NAD(P)H (5)
